Relations of Homo sapiens SMARCC2 in MSigDB transcription factor motif sets, through Pathway Commons

SMARCC2 has its expression controlled by ESRRA; LEF1; PITX2; TCF3.